# decreased IgM level

Organism: Rattus norvegicus
Source: Rat Genome Database, Mammalian Phenotype annotations

less than normal immunoglobulin class M level

Genes whose perturbation gives this phenotype (1):
- Ighm: PMID:21038471

Identifier: MP:0001806
Synonyms: reduced IgM level
Parent terms: is a decreased immunoglobulin level; is a abnormal IgM level
